transdifferentiation
Danio rerio, Gene Ontology annotations

The conversion of a differentiated cell of one fate into a differentiated cell of another fate without first undergoing cell division or reversion to a more primitive or stem cell-like fate.

Identifier: GO:0060290
Parent terms: is a cell differentiation
Aspect: biological process
Evidence codes: ISS sequence or structural similarity

Genes annotated directly (2):
- insm1a (INSM transcriptional repressor 1a): involved in, ISS
- insm1b (INSM transcriptional repressor 1b): involved in, ISS
